# GPI mannosyltransferase activity

Organism: Candidozyma auris
Source: Gene Ontology annotations
Aspect: molecular function
Evidence codes: IEA electronic annotation

Catalysis of the transfer of an alpha-D-mannosyl residue from dolichol-P-mannose to GlcN-acyl-PI bearing 0-3 mannoses during formation of the GPI precursor.

Genes annotated directly (2):
- B9J08_003366: enables, IEA
- B9J08_001397: enables, IEA

Identifier: GO:0004376
Synonyms: glycolipid mannosyl transferase activity
Parent terms: is a mannosyltransferase activity
